N-terminal protein myristoylation (GO:0006499)
Homo sapiens, miEAA, GO Annotations indirect mature

microRNAs (59):
hsa-miR-103b, hsa-miR-106b-5p, hsa-miR-1250-3p, hsa-miR-150-5p, hsa-miR-153-5p, hsa-miR-15a-5p, hsa-miR-15b-5p, hsa-miR-16-5p, hsa-miR-186-5p, hsa-miR-192-5p, hsa-miR-193b-3p, hsa-miR-195-5p, hsa-miR-2116-3p, hsa-miR-23b-3p, hsa-miR-30d-5p, hsa-miR-3121-3p, hsa-miR-3162-3p, hsa-miR-329-3p, hsa-miR-3617-5p, hsa-miR-362-3p, hsa-miR-3659, hsa-miR-376a-3p, hsa-miR-376b-3p, hsa-miR-377-3p, hsa-miR-382-5p,
hsa-miR-424-5p, hsa-miR-4524a-5p, hsa-miR-4524b-5p, hsa-miR-4691-5p, hsa-miR-4713-5p, hsa-miR-4719, hsa-miR-484, hsa-miR-497-5p, hsa-miR-503-5p, hsa-miR-5195-5p, hsa-miR-532-3p, hsa-miR-545-3p, hsa-miR-548ag, hsa-miR-548ai, hsa-miR-548ba, hsa-miR-551b-5p, hsa-miR-5586-3p, hsa-miR-570-5p, hsa-miR-603, hsa-miR-615-3p, hsa-miR-641, hsa-miR-646, hsa-miR-664a-3p, hsa-miR-6749-3p, hsa-miR-6758-3p,
hsa-miR-6792-3p, hsa-miR-6806-5p, hsa-miR-6814-5p, hsa-miR-6838-5p, hsa-miR-7-1-3p, hsa-miR-7-2-3p, hsa-miR-744-5p, hsa-miR-8485, hsa-miR-99a-5p
